Gene list: HP_BROAD_CLAVICLE
Species: Homo sapiens
Database: MSigDB 2026.2.Hs, Human Phenotype Ontology
Description: Broad clavicle. Increased width (cross-sectional diameter) of the clavicles. [https://orcid.org/0000-0002-0736-9199]
Exact source: HP:0000916

Members (11):
SOST, PTH1R, MYSM1, SH3PXD2B, MMP2, PTDSS1, ARSK, ATP7A, TRIP11, MMP14, WNT7A
